# abnormal olfactory bulb development

Organism: Mus musculus (genes given as human orthologs)
Source: Harmonizome dataset MPO Gene-Phenotype Associations
Set type: phenotype
Association: gene-phenotype associations from phenotyping studies of knockout mice
Measurement: association by various assays depending on phenotype

abnormality in the progression of the formation of the olfactory bulb (Mammalian Phenotype Ontology, MP_0002739)

Genes (28):
CCDC88A, PROK2, TFAP2E, OR51E2, DAB1, LRP8, FEZF1, TDO2, RTP1, RELN, DLX2, CDK5, OR8A1, DLX5, CASP3, PROKR2, VAX1, ID2, NPY2R, NPY1R, CDK5R1, CCKAR, OR10A4, FOXJ1, TBR1,
PLXNB2, DCX, OLIG3

Link: http://www.informatics.jax.org/searches/Phat.cgi?id=MP:0002739
